Compound: Kinome_584
Species: Homo sapiens
Database: DSigDB
Evidence: kinase inhibitor profiling, Roche panel

Targets (6):
- FLT1 (fms related receptor tyrosine kinase 1): Ki 0.1 nM
- KIT (KIT proto-oncogene, receptor tyrosine kinase): Ki 0.794328 nM
- KDR (kinase insert domain receptor): Ki 1.58489 nM
- CSF1R (colony stimulating factor 1 receptor): Ki 1.25893 nM
- FLT3 (fms related receptor tyrosine kinase 3): Ki 1.58489 nM
- FLT4 (fms related receptor tyrosine kinase 4): Ki 0.398107 nM
